Organism: Homo sapiens
Source: miEAA, GO Annotations indirect mature

microRNAs (14):
- hsa-miR-1231
- hsa-miR-1299
- hsa-miR-3152-5p
- hsa-miR-3655
- hsa-miR-4267
- hsa-miR-4288
- hsa-miR-6128
- hsa-miR-632
- hsa-miR-6778-3p
- hsa-miR-6791-3p
- hsa-miR-6829-3p
- hsa-miR-6836-3p
- hsa-miR-7977
- hsa-miR-875-3p

microRNA set: cerebellar granular layer development (GO:0021681)
